Organism: Rattus norvegicus
Source: Rat Genome Database disease ontology annotations
Evidence codes: ISO sequence orthology

Genes annotated directly (1):
- Chit1 (chitinase 1): ISO from OMIM; ISO from ClinVar PMID:17464953

Disease: CHITOTRIOSIDASE DEFICIENCY
Identifier: DOID:9004182
Synonyms: CHITD
Parent terms: is a inherited metabolic disorder
